Organism: Gallus gallus
Source: Gene Ontology annotations
Aspect: biological process
Evidence codes: IEA electronic annotation

Genes annotated directly (1):
- CSGALNACT1 (chondroitin sulfate N-acetylgalactosaminyltransferase 1): involved in, IEA

Further genes annotated to more specific terms (1):
- UGDH (UDP-glucose 6-dehydrogenase)

GO term: UDP-glucuronate metabolic process
The chemical reactions and pathways involving UDP-glucuronate, a substance composed of glucuronic acid in glycosidic linkage with uridine diphosphate.
Identifier: GO:0046398
Synonyms: UDP-glucuronate metabolism
Parent terms: is a nucleotide-sugar metabolic process; is a carboxylic acid metabolic process
Child terms with annotated genes: UDP-glucuronate biosynthetic process (1)
